Organism: Homo sapiens
Source: Probes & Drugs

Targets (9):
- CYP2D6 (cytochrome P450 family 2 subfamily D member 6 (gene/pseudogene)): biochemical pActivity 5.5
- TP53 (tumor protein p53): biochemical pActivity 4.9
- CYP3A4 (cytochrome P450 family 3 subfamily A member 4): biochemical pActivity 5.9
- CYP2C19 (cytochrome P450 family 2 subfamily C member 19): biochemical pActivity 5.15
- CYP1A2 (cytochrome P450 family 1 subfamily A member 2): biochemical pActivity 5.35
- FFP: biochemical pActivity 4.3
- CYP2C9 (cytochrome P450 family 2 subfamily C member 9): biochemical pActivity 5.7
- ALDH1A1 (aldehyde dehydrogenase 1 family member A1): biochemical pActivity 6.25
- LMNA (lamin A/C): biochemical pActivity 4.7

Compound: PD225981
